Organism: Arabidopsis thaliana
Source: Plant Cistrome DAP-seq (O'Malley et al. 2016) (part 2 of 2)
Assay: DAP-seq on PCR-amplified, unmethylated leaf genomic DNA
Peaks: 14852
Target rule: peak summit from 1,000 bp upstream to 200 bp downstream of the gene start

Genes with a peak near their start, continued:
AT4G18180, AT4G18220, AT4G18280, AT4G18340, AT4G18422, AT4G18440, AT4G18465, AT4G18520, AT4G18570, AT4G18596, AT4G18630, AT4G18670, AT4G18690, AT4G18815, AT4G18840, AT4G18870, AT4G19060, AT4G19080, AT4G19095, AT4G19150, AT4G19160, AT4G19180, AT4G19200, AT4G19400, AT4G19410,
AT4G19460, AT4G19570, AT4G19730, AT4G19740, AT4G19830, AT4G19890, AT4G19950, AT4G20040, AT4G20095, AT4G20150, AT4G20160, AT4G20190, AT4G20325, AT4G20430, AT4G20450, AT4G20760, AT4G20790, AT4G20930, AT4G21065, AT4G21240, AT4G21500, AT4G21520, AT4G21700, AT4G21770, AT4G21780,
AT4G21865, AT4G21910, AT4G21950, AT4G21970, AT4G22060, AT4G22160, AT4G22170, AT4G22214, AT4G22440, AT4G22560, AT4G22730, AT4G22900, AT4G22960, AT4G22980, AT4G23040, AT4G23050, AT4G23110, AT4G23370, AT4G23380, AT4G23390, AT4G23432, AT4G23520, AT4G23530, AT4G23610, AT4G23730,
AT4G23770, AT4G23860, AT4G24025, AT4G24030, AT4G24060, AT4G24090, AT4G24100, AT4G24110, AT4G24140, AT4G24410, AT4G24420, AT4G24550, AT4G24565, AT4G24710, AT4G24750, AT4G24805, AT4G24970, AT4G25330, AT4G25433, AT4G25580, AT4G25620, AT4G25835, AT4G25870, AT4G25885, AT4G25980,
AT4G26040, AT4G26130, AT4G26280, AT4G26390, AT4G26470, AT4G26483, AT4G26490, AT4G26660, AT4G26675, AT4G26790, AT4G26810, AT4G26910, AT4G26950, AT4G27240, AT4G27435, AT4G27450, AT4G27480, AT4G27560, AT4G27585, AT4G27590, AT4G27595, AT4G27620, AT4G27660, AT4G27810, AT4G27850,
AT4G27875, AT4G27885, AT4G27890, AT4G27980, AT4G28150, AT4G28300, AT4G28330, AT4G28380, AT4G28400, AT4G28430, AT4G28650, AT4G28770, AT4G28775, AT4G28780, AT4G28800, AT4G28811, AT4G28840, AT4G28940, AT4G29020, AT4G29030, AT4G29033, AT4G29035, AT4G29050, AT4G29100, AT4G29450,
AT4G29490, AT4G29560, AT4G29590, AT4G29600, AT4G29650, AT4G29654, AT4G29680, AT4G29960, AT4G30020, AT4G30040, AT4G30250, AT4G30330, AT4G30350, AT4G30500, AT4G30620, AT4G30630, AT4G30770, AT4G30830, AT4G30940, AT4G31000, AT4G31030, AT4G31040, AT4G31050, AT4G31240, AT4G31248,
AT4G31250, AT4G31265, AT4G31280, AT4G31360, AT4G31408, AT4G31410, AT4G31450, AT4G31460, AT4G31660, AT4G31740, AT4G32105, AT4G32140, AT4G32295, AT4G32330, AT4G32350, AT4G32360, AT4G32470, AT4G32475, AT4G32480, AT4G32600, AT4G32620, AT4G32700, AT4G32780, AT4G32860, AT4G32950,
AT4G32990, AT4G33110, AT4G33130, AT4G33140, AT4G33160, AT4G33170, AT4G33230, AT4G33280, AT4G33290, AT4G33700, AT4G33740, AT4G33820, AT4G33900, AT4G33960, AT4G33985, AT4G34220, AT4G34480, AT4G34540, AT4G34555, AT4G34588, AT4G34600, AT4G34881, AT4G35070, AT4G35080, AT4G35200,
AT4G35210, AT4G35270, AT4G35360, AT4G35370, AT4G35380, AT4G35510, AT4G35540, AT4G35660, AT4G35720, AT4G35987, AT4G36032, AT4G36140, AT4G36170, AT4G36270, AT4G36430, AT4G36470, AT4G36520, AT4G36590, AT4G36600, AT4G36635, AT4G36660, AT4G36840, AT4G36970, AT4G36988, AT4G37100,
AT4G37180, AT4G37220, AT4G37250, AT4G37280, AT4G37380, AT4G37445, AT4G37510, AT4G37530, AT4G37550, AT4G37660, AT4G37690, AT4G37860, AT4G37900, AT4G37920, AT4G37950, AT4G38050, AT4G38052, AT4G38215, AT4G38380, AT4G38520, AT4G38670, AT4G38780, AT4G38781, AT4G38790, AT4G38810,
AT4G38825, AT4G38980, AT4G39170, AT4G39230, AT4G39235, AT4G39240, AT4G39270, AT4G39360, AT4G39380, AT4G39600, AT4G39630, AT4G39700, AT4G39750, AT4G39790, AT4G39795, AT4G39820, AT4G39830, AT4G39840, AT4G39985, AT4G40040, AT4G40045, AT4G40080, AT5G01020, AT5G01030, AT5G01140,
AT5G01170, AT5G01200, AT5G01300, AT5G01365, AT5G01380, AT5G01430, AT5G01440, AT5G01720, AT5G01732, AT5G01880, AT5G01910, AT5G02025, AT5G02140, AT5G02330, AT5G02550, AT5G02570, AT5G02580, AT5G02760, AT5G02910, AT5G03110, AT5G03130, AT5G03250, AT5G03310, AT5G03380, AT5G03390,
AT5G03430, AT5G03440, AT5G03445, AT5G03460, AT5G03640, AT5G03750, AT5G03775, AT5G03905, AT5G04020, AT5G04080, AT5G04120, AT5G04267, AT5G04310, AT5G04350, AT5G04380, AT5G04460, AT5G04550, AT5G04680, AT5G04710, AT5G04780, AT5G04840, AT5G04860, AT5G04885, AT5G04980, AT5G05010,
AT5G05020, AT5G05100, AT5G05300, AT5G05310, AT5G05365, AT5G05420, AT5G05530, AT5G05710, AT5G05820, AT5G05830, AT5G05840, AT5G05890, AT5G05960, AT5G05985, AT5G06020, AT5G06043, AT5G06120, AT5G06125, AT5G06330, AT5G06370, AT5G06380, AT5G06470, AT5G06560, AT5G06570, AT5G06670,
AT5G06685, AT5G06810, AT5G07040, AT5G07260, AT5G07310, AT5G07322, AT5G07330, AT5G07360, AT5G07675, AT5G07790, AT5G07800, AT5G07810, AT5G07940, AT5G07980, AT5G08090, AT5G08350, AT5G08480, AT5G08520, AT5G08650, AT5G08660, AT5G09340, AT5G09345, AT5G09445, AT5G09800, AT5G09850,
AT5G09940, AT5G10020, AT5G10040, AT5G10060, AT5G10235, AT5G10278, AT5G10290, AT5G10460, AT5G10570, AT5G10580, AT5G10620, AT5G10625, AT5G10650, AT5G10750, AT5G10890, AT5G10946, AT5G10970, AT5G11020, AT5G11130, AT5G11330, AT5G11360, AT5G11370, AT5G11410, AT5G11470, AT5G11500,
AT5G11770, AT5G11780, AT5G11870, AT5G11900, AT5G11910, AT5G11990, AT5G12000, AT5G12150, AT5G12190, AT5G12280, AT5G12310, AT5G12320, AT5G12360, AT5G12460, AT5G12910, AT5G12920, AT5G12970, AT5G13090, AT5G13181, AT5G13370, AT5G13760, AT5G13770, AT5G13880, AT5G14011, AT5G14020,
AT5G14030, AT5G14120, AT5G14210, AT5G14330, AT5G14370, AT5G14390, AT5G14410, AT5G14495, AT5G14920, AT5G14970, AT5G15000, AT5G15030, AT5G15360, AT5G15640, AT5G15660, AT5G15670, AT5G15750, AT5G15790, AT5G15845, AT5G15940, AT5G15948, AT5G15950, AT5G16030, AT5G16090, AT5G16110,
AT5G16450, AT5G16567, AT5G16610, AT5G16650, AT5G16680, AT5G16700, AT5G16720, AT5G16870, AT5G16880, AT5G16950, AT5G17190, AT5G17233, AT5G17270, AT5G17470, AT5G17600, AT5G17630, AT5G17730, AT5G17750, AT5G17760, AT5G17830, AT5G17840, AT5G17847, AT5G17850, AT5G17960, AT5G17980,
AT5G18160, AT5G18220, AT5G18260, AT5G18310, AT5G18403, AT5G18430, AT5G18460, AT5G18510, AT5G18600, AT5G18720, AT5G18730, AT5G18840, AT5G18950, AT5G18980, AT5G18990, AT5G19060, AT5G19120, AT5G19257, AT5G19420, AT5G19430, AT5G19440, AT5G19473, AT5G19590, AT5G19700, AT5G19870,
AT5G19875, AT5G19950, AT5G19960, AT5G20060, AT5G20090, AT5G20120, AT5G20180, AT5G20390, AT5G20400, AT5G20500, AT5G20600, AT5G20610, AT5G20810, AT5G20860, AT5G20940, AT5G21030, AT5G21090, AT5G21910, AT5G22120, AT5G22180, AT5G22190, AT5G22210, AT5G22310, AT5G22430, AT5G22530,
AT5G22540, AT5G22680, AT5G22690, AT5G22730, AT5G22791, AT5G22850, AT5G22860, AT5G22920, AT5G22930, AT5G22990, AT5G23240, AT5G23370, AT5G23400, AT5G23405, AT5G23430, AT5G23460, AT5G23480, AT5G23665, AT5G23760, AT5G23830, AT5G23890, AT5G24180, AT5G24190, AT5G24210, AT5G24220,
AT5G24390, AT5G24570, AT5G24600, AT5G24610, AT5G24690, AT5G24710, AT5G24760, AT5G25050, AT5G25100, AT5G25102, AT5G25170, AT5G25240, AT5G25280, AT5G25410, AT5G25470, AT5G25770, AT5G26010, AT5G26080, AT5G26090, AT5G26100, AT5G26220, AT5G26280, AT5G26330, AT5G26620, AT5G26630,
AT5G26680, AT5G26710, AT5G26730, AT5G26740, AT5G26848, AT5G26912, AT5G27020, AT5G27140, AT5G27220, AT5G27820, AT5G27830, AT5G27930, AT5G28040, AT5G28160, AT5G28300, AT5G28642, AT5G28690, AT5G28960, AT5G29613, AT5G33370, AT5G34930, AT5G35050, AT5G35160, AT5G35525, AT5G35526,
AT5G35580, AT5G35610, AT5G35660, AT5G35753, AT5G35950, AT5G36001, AT5G36260, AT5G36930, AT5G37010, AT5G37160, AT5G37310, AT5G37474, AT5G37478, AT5G37530, AT5G37560, AT5G37790, AT5G37840, AT5G37860, AT5G38070, AT5G38170, AT5G38212, AT5G38240, AT5G38270, AT5G38310, AT5G38344,
AT5G38390, AT5G38440, AT5G38570, AT5G38760, AT5G38790, AT5G38895, AT5G38900, AT5G38905, AT5G38960, AT5G39250, AT5G39350, AT5G39380, AT5G39410, AT5G39581, AT5G39785, AT5G40000, AT5G40150, AT5G40155, AT5G40348, AT5G40405, AT5G40470, AT5G40530, AT5G40540, AT5G40600, AT5G40640,
AT5G40660, AT5G40700, AT5G40710, AT5G40855, AT5G40860, AT5G40960, AT5G40970, AT5G40980, AT5G41100, AT5G41310, AT5G41350, AT5G41450, AT5G41470, AT5G41490, AT5G41500, AT5G41580, AT5G41620, AT5G41685, AT5G41690, AT5G41750, AT5G41760, AT5G41761, AT5G41810, AT5G41970, AT5G42053,
AT5G42146, AT5G42200, AT5G42235, AT5G42280, AT5G42360, AT5G42430, AT5G42500, AT5G42504, AT5G42570, AT5G42660, AT5G42720, AT5G42905, AT5G42910, AT5G43000, AT5G43030, AT5G43180, AT5G43190, AT5G43200, AT5G43210, AT5G43230, AT5G43240, AT5G43535, AT5G43540, AT5G43660, AT5G43680,
AT5G43695, AT5G43745, AT5G43790, AT5G43910, AT5G43960, AT5G44005, AT5G44080, AT5G44150, AT5G44260, AT5G44306, AT5G44400, AT5G44410, AT5G44530, AT5G44550, AT5G44565, AT5G44578, AT5G44580, AT5G44770, AT5G44910, AT5G44960, AT5G44973, AT5G45000, AT5G45120, AT5G45310, AT5G45320,
AT5G45470, AT5G45475, AT5G45520, AT5G45540, AT5G45720, AT5G45910, AT5G45920, AT5G46010, AT5G46080, AT5G46190, AT5G46420, AT5G46710, AT5G46720, AT5G46770, AT5G46780, AT5G46810, AT5G46850, AT5G46874, AT5G46915, AT5G46920, AT5G47060, AT5G47070, AT5G47150, AT5G47170, AT5G47540,
AT5G47635, AT5G47730, AT5G47740, AT5G47790, AT5G47800, AT5G47900, AT5G47920, AT5G48140, AT5G48200, AT5G48350, AT5G48360, AT5G48385, AT5G48460, AT5G48465, AT5G48470, AT5G48490, AT5G48500, AT5G48605, AT5G48630, AT5G48657, AT5G48660, AT5G48690, AT5G48750, AT5G48800, AT5G48940,
AT5G48970, AT5G49015, AT5G49100, AT5G49110, AT5G49170, AT5G49215, AT5G49250, AT5G49280, AT5G49320, AT5G49334, AT5G49350, AT5G49380, AT5G49665, AT5G49680, AT5G49690, AT5G49700, AT5G49710, AT5G49800, AT5G49850, AT5G49900, AT5G49960, AT5G50010, AT5G50011, AT5G50012, AT5G50060,
AT5G50115, AT5G50120, AT5G50150, AT5G50290, AT5G50780, AT5G50860, AT5G50900, AT5G50915, AT5G51110, AT5G51190, AT5G51270, AT5G51470, AT5G51560, AT5G51570, AT5G51610, AT5G51800, AT5G51880, AT5G51920, AT5G52010, AT5G52070, AT5G52130, AT5G52280, AT5G52430, AT5G52580, AT5G52660,
AT5G52720, AT5G52750, AT5G52882, AT5G52965, AT5G52970, AT5G53020, AT5G53050, AT5G53080, AT5G53140, AT5G53270, AT5G53360, AT5G53410, AT5G53420, AT5G53451, AT5G53486, AT5G53570, AT5G53592, AT5G53730, AT5G53740, AT5G53750, AT5G53790, AT5G53840, AT5G53880, AT5G53930, AT5G53940,
AT5G54062, AT5G54067, AT5G54145, AT5G54210, AT5G54240, AT5G54460, AT5G54580, AT5G54700, AT5G54790, AT5G54930, AT5G54950, AT5G55050, AT5G55125, AT5G55140, AT5G55430, AT5G55507, AT5G55530, AT5G55650, AT5G55660, AT5G55770, AT5G55830, AT5G55855, AT5G55856, AT5G55860, AT5G55950,
AT5G56040, AT5G56050, AT5G56060, AT5G56120, AT5G56200, AT5G56220, AT5G56365, AT5G56430, AT5G56520, AT5G56530, AT5G56590, AT5G56690, AT5G56745, AT5G56790, AT5G56810, AT5G56850, AT5G56880, AT5G56890, AT5G56990, AT5G57010, AT5G57040, AT5G57060, AT5G57123, AT5G57130, AT5G57181,
AT5G57200, AT5G57330, AT5G57500, AT5G57510, AT5G57580, AT5G57640, AT5G57710, AT5G57730, AT5G57840, AT5G57860, AT5G57887, AT5G57910, AT5G58000, AT5G58030, AT5G58110, AT5G58120, AT5G58340, AT5G58410, AT5G58610, AT5G58640, AT5G58784, AT5G58787, AT5G59050, AT5G59055, AT5G59060,
AT5G59070, AT5G59105, AT5G59110, AT5G59210, AT5G59270, AT5G59360, AT5G59390, AT5G59450, AT5G59460, AT5G59540, AT5G59732, AT5G59770, AT5G59940, AT5G60142, AT5G60150, AT5G60330, AT5G60400, AT5G60630, AT5G60700, AT5G60720, AT5G60730, AT5G61090, AT5G61140, AT5G61190, AT5G61330,
AT5G61370, AT5G61412, AT5G61470, AT5G61520, AT5G61530, AT5G61560, AT5G61680, AT5G62080, AT5G62260, AT5G62560, AT5G62576, AT5G62620, AT5G62627, AT5G62660, AT5G62800, AT5G62820, AT5G62890, AT5G62910, AT5G62960, AT5G63063, AT5G63135, AT5G63180, AT5G63190, AT5G63225, AT5G63410,
AT5G63710, AT5G63905, AT5G63930, AT5G63990, AT5G64030, AT5G64150, AT5G64190, AT5G64220, AT5G64320, AT5G64341, AT5G64342, AT5G64343, AT5G64401, AT5G64600, AT5G64710, AT5G64816, AT5G64950, AT5G65170, AT5G65240, AT5G65260, AT5G65300, AT5G65320, AT5G65440, AT5G65490, AT5G65575,
AT5G65590, AT5G65650, AT5G65660, AT5G65920, AT5G65980, AT5G66090, AT5G66370, AT5G66420, AT5G66500, AT5G66560, AT5G66600, AT5G66780, AT5G66815, AT5G66817, AT5G66820, AT5G66950, AT5G67040, AT5G67090, AT5G67120, AT5G67130, AT5G67140, AT5G67170, AT5G67340, AT5G67350, AT5G67460,
AT5G67490, AT5G67550, AT5G67620, ATARD2, ATB' DELTA, ATBETAFRUCT4, ATBFRUCT1, ATCHX1, ATCHX7, ATCOAE, ATCS, ATCSA-1, ATCSLC08, ATCTH, ATDAD1, ATE2F2, ATFP8, ATG12A, ATG18C, ATG18D, ATG18G, ATG8E, ATH1, AtHB23, ATHM3,
AtIPCS2, ATK2, ATL2, ATL3, ATL4, ATL4H, ATL5, ATLP-1, ATM2, ATMAK3, ATMYC1, ATN, ATPK7, ATPMEPCRD, ATRZ-1A, AtRZ-1b, AtS40-3, ATSERAT3;1, ATTPS6, AUF1, AUG2, AUG7, AVP1, B120, B160,
BAG2, BAM2, BAM3, BAS1, BB, BBX13, BBX14, BBX15, BBX16, BBX17, BBX19, BBX26, BBX28, BBX8, BCA3, BCAT7, BCE2, BEE2, BEL10, BES1, BETA-OHASE 1, BETA-OHASE 2, BGAL1, BGAL9, BGLU11,
BGLU2, BGLU28, BGLU36, BGLU40, BGLU41, BGLU47, BGLU6, BG_PPAP, bHLH104, bHLH121, BIK1, BLH11, BLH5, BLH6, BLH7, BLI, BLT, BME3, BNS, BOB1, BON1, BOP2, BOU, BPA1, BPC2,
BPC3, BPS2, BRCC36A, BRG1, BRIZ1, BRL1, BRL2, BRL3, BRX-LIKE3, BSK10, BSK11, BSK6, BSK7, BSL2, BSMT1, BST1, BTI2, BUBR1, BXL1, bZIP16, bZIP19, BZIP27, bZIP4, BZIP53, bZIP6,
bZIP7, bZIP70, BZIP9, BZO1, BZR1, BZS1, C/VIF1, C/VIF2, CAB2, CAD1, CAD6, CALS1, CAM5, CAM8, CAM9, CAND1, Cand7, CAP1, CARB, CASP, CASP3, CASP5, CB5-C, CB5-E, CBF1,
CBF4, CBL10, CBL7, CBSX6, CCA1, CCB1, CcdA, CCH, CCMH, CCP2, CCR1, CCR2, CDC20.4, cdc2cAt, CDC5, CDF1, CDF2, CDKD1;1, CDPK6, CDPK9, CDS4, CDT1, CEL2, CEL3, CEP1,
CERK1, CESA9, CH1, CHR38, CHUP1, CHX16, CHX18, CHX20, CHX21, CHX24, CHX9, CIB1, CIB5, CID12, CID4, CIL, CIP1, CIPK21, CK1, CKA1, ckl5, ckl7, CKS, CKX1, CKX6,
CLA1, CLE14, CLE16, CLE17, CLE18, CLE19, CLE25, CLE41, CLE42, CLE44, CLE45, CLE5, CLE7, CLE9, CLL2, CLO4, CLPB2, CLT3, CML38, CMPG2, CNGC1, CNGC14, CNGC15, CNGC19, CNGC3,
CNGC8, CNI1, CO, COI1, COL1, COL2, COL9, COP1, COPT4, CP12-1, CP12-3, cpHsc70-2, CPK1, CPK2, CPK6, cPT9, CPUORF7, CRCK1, CRF1, CRF12, CRF2, CRF4, CRF5, CRF6, CRK,
CRK1, CRK11, CRK2, CRK27, CRK3, CRK39, CRLK1, CRLK2, CRN, CRP4, CRR3, CRR4, CRR6, CRY2, CSDP1, CSLA01, CSLA03, CSLA14, CSLB03, CSLD2, CSN5A, CSP3, CST, CSTF77, CSY2,
CSY5, CUC1, CUL1, CUL3B, CVP2, CW9, CWINV2, cwINV6, CXE12, CXE17, CYCA1;2, CYCA2;4, CYCA3;4, CYCB1;3, CYCB1;4, CYCB2;4, CYCB3;1, CYCD3;1, CYCD3;3, CYCP4;1, CYCT1;1, CYP51G1, CYP702A3, CYP705A12, CYP705A21,
CYP708A2, CYP709B1, CYP710A3, CYP710A4, CYP711A1, CYP715A1, CYP71A13, CYP71A24, CYP71A25, CYP71B22, CYP71B30P, CYP71B36, CYP71B38, CYP71B8, CYP722A1, CYP72A10, CYP72A7, CYP76C2, CYP76C5, CYP76C6, CYP76G1, CYP77A4, CYP77B1, CYP78A9, CYP79A2,
CYP79C2, CYP81D4, CYP81G1, CYP84A4, CYP88A3, CYP94B3, CYP98A9, CYTC-2, CZF1, D27, D6PKL1, DA1, DABB1, DAD1, DAG1, DAR2, DAR3, DBP1, DBR1, DCL3, DDF1, DDI1, DEAR2, DEL1, DEL2,
DELTA-OAT, DFL1, DG1, DGK2, DGK6, DGK7, DGL, DIC2, DIN11, DIR1, DIR5, DJ1A, DJ1D, DL1C, DML1, DML2, DMP2, DMP7, DMS11, DMT2, DOF2, DOT5, DPA4, DPB, DPE1,
DPMS3, DRB3, DREB2B, DRH1, DRM1, DRNL, DSEL, DTA2, DTA4, DUF6, DUF8, DUO3, DUR, DWA2, DXR, E12A11, EB1a, EB1B, EBS, EBS3, EC1.2, EC1.3, EC1.4, ECA1, ECA3,
ECA4, ECHIA, ECIP1, ECT1, ECT10, ECT3, ECT5, ECT9, EDA14, EDA16, EDA18, EDA21, EDA3, EDA40, EDA9, EDF3, EDL3, EFE, EFR, EFS, EGY1, EHB1, EHD1, EIF4A-2, EIF4A1,
eIF6B, eIFiso4G1, EIL3, EIN2, EIN3, EIN4, ELF3, ELF4, ELF4-L3, ELIP1, ELO1, EMB1080, emb1129, emb1138, EMB1290, emb1379, emb1381, emb1441, EMB1444, emb1692, emb1703, EMB1865, emb1967, emb1997, emb2076,
EMB2217, EMB2219, EMB2279, emb2731, emb2742, emb2746, EMB2752, EMB2754, EMB2763, EMB2765, EMB2768, EMB2794, EMB2799, EMB3011, EMB3105, ENGase85A, ENGase85B, ENODL10, ENODL16, ENODL4, ENODL9, ENT4, ENT6, EOL2, EPS1,
ERD2, ERD4, ERD6, ERF4, ERF8, ERF9, ERH3, ERL2, ERS1, ESL1, ESR1, ETFALPHA, ETO1, EXL7, EXO70D1, EXO70F1, EXO70G1, EXO70H4, EXO84B, EXPA1, EXPA11, EXPA14, EXPA15, EXPA20, EXPB3,
EXPB6, EXT12, EXT3, F8H, FAB1C, FAD2, FAD8, FADA, FAP2, FAS1, FAS2, FBH2, FBH4, FBP7, FBW2, FD, FD3, FDM1, Fh5, FH6, FH8, FHL, FIP1, FIP1[V], FK,
FKBP12, FKBP13, FKBP15-2, FLA10, FLA12, FLA17, FLD, FLS2, FLS6, FMA, FMO GS-OX5, FNR2, FOA1, FOLK, FPS1, FQR1, FRA1, FRA3, FRD3, FRO8, FRS12, FRS4, FRS7, FRUCT5, FTIP1,
FUR1, FUS12, FUS9, FUT2, G1, G2484-1, G3Pp2, G6PD1, G6PD2, GA2OX2, GA3OX1, GA3OX3, GAD3, GAD4, GAE4, GAE5, GAE6, GAI, GALS1, GALT1, GAMT2, GAPA-2, GAPCP-1, GAT1_2.1, GATA1,
GATA12, GATA23, GATA27, GATA3, GATA5, GATA6, GATL10, GATL2, GATL3, GATL5, GAUT1, GAUT12, GAUT2, GBF6, GCP1, GDCH, GDPD4, GDU2, GDU6, GF14 PHI, GGH2, GGT1, GGT3, GH3.9, GH9A3,
GH9A4, GH9B18, GH9C2, GHR1, GID1B, GID1C, GL3, GLB1, GLIP3, GLL22, GLOX1, GLP5, GLR1.3, GLR2.2, GLR2.4, GLR2.7, GLR2.9, GLR3.5, GLR3.6, GLTP2, GLU1, GLU2, GLX1, GLX2-1, GMII,
GNA1, GolS4, GONST4, GOX2, GPK1, GPX2, GPX4, GR-RBP3, GR1, GRF1, GRF2, GRF3, GRF4, GRF6, GRF8, GRI, GRP-3, GRP16, GRX480, GS2, GSH1, GSK1, GSL04, GSL05, GSL1,
GSL11, GSL12, GSTF10, GSTF11, GSTL3, GSTT2, GSTU10, GSTU19, GSTU22, GSTU25, GSTU3, GSTU4, GT2, GTE6, GTL1, GulLO1, GulLO6, GUS1, GUS2, GUS3, GUT1, GUT15, H2AXA, HA11, HA6,
HAB1, HAC5, HAM1, HAM4, HAP8, HAT1, HAT2, HAT3, HAT9, HB-2, HB1, HB20, HB21, HB22, HB25, HB28, HB30, HB32, HB33, HCA2, HCEF1, HCF101, HCF106, HCT, HDA9,
HDG1, HDG10, HDG11, HDG2, HDG4, HDH, HDT4, HEB1, HEC1, HEMA2, HEMA3, HEMG2, HGO, HHP1, HIPP27, HIR1, HISN5B, HISN6B, HIT3, HK1, HK2, HKT1, HL, HLL, HMG2,
HMGB6, HMT-1, HOL1, Hop3, HOS1, HOS10, HPL1, HSD2, HSF4, HSFA1D, HSFA2, HSFB4, HSL1, HSL2, HSP1, HSP60, Hsp70-15, HT1, HTA11, HTA2, HTA6, HUA1, HVA22A, HVA22B, HVA22H,
HWI1, HWS, HXK3, IAA15, IAA16, IAA18, IAA2, IAA29, IAA9, IAGLU, IAR4, IBH1, IBR3, ICK6, ICR1, ICU2, IDD1, IDD11, IDD12, IDD14, IDD2, IDD7, IDH-III, IDH-IV, IDH-VI,
IDN2, IIL1, ILL1, ILL5, ILP1, ILR1, IMPA-5, IMPA-6, IMPA-7, INT4, INV-E, IP5PII, iPGAM2, IPS1, IPT1, IQD1, IQD13, IQD14, IQD23, IQD25, IQD28, IQD29, iqd33, IQD6, IRE1A,
IREG1, IRT3, IRX15-L, ITN1, ITPK4, J8, JAL34, JMJ18, KAB1, KAC2, KAT1, KCS10, KCS19, KCS4, KCS9, KEA1, KICP-02, KIN11, KINESIN-13A, KING1, KLCR2, KNAT4, KNAT7, KNU, KP1,
KT1, KTI1, KUP10, KUP5, KUP6, KUP9, LAC1, LAC8, LACS3, LACS4, LACS7, LAG13, LARP1a, LAS, LATE, LAX3, LBD15, LBD33, LBD35, LBD4, LCB1, LCBK2, LCR, LCR12, LCR20,
LCR23, LCR29, LCR3, LCR30, LCR33, LCR39, LCR40, LCR41, LCR42, LCR43, LCR47, LCR48, LCR54, LCR57, LCR59, LCR6, LCR66, LCR69, LCR7, LCR82, LD, LDA, LDL3, LDOX, LEC2,
LEJ2, LEW1, LGO, LHCB2.1, LIP1, LKP2, LNG1, LNO1, LOG2, LOG4, LOG5, LOJ, LON1, LOX3, LOX4, LPAT2, LPAT4, LPP2, LPP3, LPP4, LPPbeta, LPPepsilon1, LPPepsilon2, LPR1, LpxB,
LpxK, LRX3, LSH1, LSH2, LSH7, LSM1B, LSM2, LSM3A, LSM6A, LTI78, LUG, LUH, LUL4, LUP1, LYK3, LYM1, MAKR2, MAKR5, MAP65-1, MAP65-7, MAP70-1, MAP70-2, MAP70-4, MAP70-5, MAPKKK16,
MAPKKK20, MAPKKK5, MAPKKK9, MAX2, MBD5, MBD8, MBD9, MC6, MC9, MCA1, MCD1, MCM5, MCT1, MDHAR, MEE11, MEE13, MEE15, MEE18, MEE21, MEE23, MEE40, MEE44, MEE47, MEE55, MEE62,
MEE65, MEE9, MEF3, MEF7, MEKK1, MEO, MES11, MES15, MES16, MES18, MES3, MES5, MES7, MFDX1, MFDX2, MGD1, MGH3, MGL, MIA40, MIM, MIOX5, MIR156a, MIR156d, MIR158b, MIR159a,
MIR159b, MIR160c, MIR166b, MIR166c, MIR166d, MIR166e, MIR166f, MIR166g, MIR167a, MIR167c, MIR168a, MIR169e, MIR172e, MIR319c, MIR391, MIR394b, MIR395d, MIR395e, MIR395f, MIR396a, MIR396b, MIR397a, MIR398a, MIR399a, MIR399b,
MIR399c, MIR407, MIR418, MIR781a, MIR822, MIR828, MIR834, MIR837, MIR839, MIR844, MIR848, MIR849, MIR862, MIR867, MKK3, MKK4, MKK6, MKP1, MKS1, ML1, ML2, ML4, MLO12, MLO2, MLO6,
MLO8, MLP328, MMH-1, MMT, MOB1-like, MOD1, MOL1, MORF1, MORF3, MORF9, MP, MPC, MPK1, MPK20, MS5, mSFC1, MSI1, MSL10, MSL5, MSL6, MSL9, MSP2, MSRA5, MSRB2, MST1,
MT2A, MT2B, MTHFR2, mtHsc70-1, MTO2, MUB1, MUB4, MUB6, MUM2, MUR4, MYA1, MYB0, MYB102, MYB104, MYB105, MYB109, MYB111, MYB113, MYB118, MYB119, MYB16, MYB17, MYB19, MYB3, MYB33,
MYB36, MYB37, MYB40, MYB50, MYB55, MYB58, MYB59, MYB6, MYB61, MYB63, MYB68, MYB69, MYB73, MYB79, MYB80, MYB81, MYB84, MYB85, MYB86, MYB9, MYB99, MYBC1, MYC4, MYR1, NAC005,
NAC012, NAC014, NAC019, NAC028, NAC044, NAC047, NAC049, NAC050, NAC052, NAC062, NAC064, NAC073, NAC074, NAC075, NAC077, NAC088, NAC089, NAC090, NAC095, NAC096, NAC097, NAC2, NAC3, NAC6, NADP-ME2,
NADP-ME3, NADP-ME4, NAGS2, NAK, NAMT1, NANA, NAP, NAP1;1, NAP57, NAPRT1, NAS4, NAT7, NCBP, NCED6, NCLPP7, NDB4, NDP1, NDPK2, NEK5, NET1A, NET1D, NET2D, NET4A, NF-YA3, NF-YA6,
NF-YB2, NF-YC11, NF-YC6, NFU1, NFU3, NFU4, NGA1, NGA4, NHL1, NHL25, NHX1, NIK1, NIK3, NIP2;1, NIP4;2, NIT4, NKS1, NLP7, NMD3, NodGS, NOL, NP3, NPC2, NPC6, NPH3,
NPH4, NPR1, NPR3, NPU, NPY2, NPY3, NPY5, NRAMP1, NRAMP2, NRAMP3, NRP1, NRPB10, NRPB5, NRPB6A, NRPD1A, NRPD2A, NRT1.1, NRT1.9, NST1, NTL, NTL9, NTMC2T6.1, NUDT3, NUDT5, NUDT8,
NUDX27, NUFIP, NUP1, NVL, OASB, OBF5, OBP3, OFP12, OFP5, OMT1, OPS, OPT5, ORC3, ORP1A, ORP1B, ORP4A, ORP4C, OTP43, OVA1, OWL1, OXS2, OXS3, PAA1, PAB1, PAB2,
PAB4, PAC1, PAD3, PAG1, PAL3, PAP1, PAP18, PAP2, PAP20, PAP25, PAP26, PAP29, PARG2, PATL2, PBB2, PBE1, PBL1, PBRP, PCR11, PDCB1, PDCB4, pde194, PDE340, PDE345, PDF2.1,
PDIL1-5, PDLP1, PDLP7, PDV1, PDX1.2, PEI1, PEPKR1, PERK8, PEX11C, PEX22, PFA-DSP2, PFA-DSP3, PFI, PG1, PGDH, PGI1, PGIP1, PGK1, PGL4, PGL5, PGP1, PGR5-LIKE A, PGSIP3, PHB, PHB3,
PHIP1, PHOT1, PHS2, PHT1;2, PHT1;3, PHT1;4, PHT1;5, PHT1;8, PHT3;3, PHV, PHYA, PHYB, PHYE, PI, PID2, PIF3, PIL2, PIMT1, PIN6, PIP1;5, PIP1B, PIP1C, PIP5K2, PIP5K3, PIP5K4,
PIP5K9, PIR121, PIS2, PK1B, PLA-I{gamma}1, PLA2-DELTA, PLAT2, PLC9, PLDALPHA3, PLDEPSILON, PLE, PLIM2b, PLL1, PLL4, PLR1, PLT2, PMAT1, PMD2, PME1, PME61, PME7, PMH2, PnsB1, PnsB2, PnsB4,
POK2, POL, POLD4, POLGAMMA2, POM1, POR C, PORA, PP2-A1, PP2-A10, PP2-A2, PP2-A5, PP2-B1, PP2-B10, PP2-B14, PP2-B4, PP2-B5, PP2C74, PPAN, PPL1, pPLAIIIbeta, PPME1, PPX1, PPX2, PRA1.G2, PRA1.H,
PRA7, PRAF1, PRE5, PRK1, PRK5, PRL1, PRMT6, PROPEP3, PROPEP4, PRP4, PRS, PRS2, Prx37, PRXQ, PS2, PSAG, PSK1, PSK4, PSK5, PSK6, PSKR2, PSRP4, PSRP6, PSY1R, PTAC5,
PTI1-4, PTL, PTR1, PUB13, PUB17, PUB22, PUB38, PUB4, PUM11, PUM17, PUM23, PUM4, PUM5, PUM7, PUP2, PUX3, PUX4, PWD, PWP2, PXY, PYD1, PYE, PYL13, PYL4, QS,
QUL2, RAB11c, RAB8, RABA1d, RABA1i, RABA2b, RABA2c, RABA4a, RABA4B, RABB1C, RABC2b, RABG3B, RAC6, RAD23D, RAD9, RALF23, RALFL14, RALFL3, RAP2.2, RAP2.4, RAP74, RBCS3B, RBL14, RBL15, RBL2,
RBP-DR1, RCAR1, RCF3, RCI2A, RCY1, REM1, REM22, REP, RGA1, RGE1, RGF1, RGF5, RGF7, RGF8, RGLG1, RGLG2, RGP1, RHA1A, RHA3B, RHD1, RHD4, RHL1, RHM3, RHS17, RIC10,
RIC7, RING, RING1B, RIP1, RIP2, RIP4, RKF1, RKP, RL1, RL5, RLK, RLK1, RLK4, RLM1, RLP1, RLP19, RLP29, RLP34, RLP38, RLP48, RLP51, RLP55, RLP56, RMA2, RNS3,
ROC2, ROC5, ROC7, ROP9, ROPGEF10, ROPGEF11, ROPGEF13, ROPGEF2, ROPGEF5, RPB5C, RPF2, RPF3, RPK2, RPL12-B, RPL16A, RPL18AA, RPN10, RPS2, RPS28, RPS5B, RPS6, RPT2, RPT5A, RPT5B, RPT6A,
RR16, RR18, RR20, RR22, RRP41, RRP41L, RSH2, RSZ22, RTFL10, RTFL12, RTFL18, RTFL2, RTFL20, RTNLB13, RTNLB3, RUB1, RUG1, RUL1, RUP1, RUXF, RVE1, RXF12, SAC51, SAG18, SAHH2,
SAM-2, SAM1, SAP130a, SARK, SAT32, SAUR36, SC3, SCAB1, SCE1, SCL21, SCL3, SCO3, scpl10, SCPL15, scpl17, scpl20, scpl28, scpl31, scpl41, SCPL45, scpl47, SCR, SCRL21, SCRL27, SCRM2,
SDF2, SDG29, SDH2-1, SDH4, SDH8, SDN2, SDP6, SDR1, SDR5, SDS, SDT, SE, SEC, SEC8, SEH, SEOR1, SERK1, SERK2, SERK5, SETH6, SFH3, SFP1, SFR2, SGR5, SGR9,
SHA, SHB, SHM7, SHN1, SHP1, SHW1, SIAR1, SIG2, SIGA, SIP1, SIP1;2, SIP2;1, SK16, SK2, SK20, SK4, SK41, SK6, SK9, SKIP2, SKIP5, SKL1, SKOR, SKS1, sks10,
sks11, sks13, sks17, sks18, SKS6, SKU5, SLAH1, SLAH2, SLD2, SLK1, SmD3, SMO1-2, SMT2, SNAP33, SNC4, SNOR95, SNRK2.2, SNRK2.9, SOG1, SOL1, SON1, SOS3, SP1L2, SP1L4, SPA3,
SPA4, SPC98, SPD1, SPDS1, SPH1, SPHK2, SPL, SPL15, SPL2, SPL4, SPL5, SPP1, SPS1, SPX3, SR34b, SRF2, SRF6, SRF7, SRG1, SRP3, SS3, SSI2, ST4C, STH, STIPL1,
STK, STM, STN1, STN8, STP14, STP6, STRS2, STT3A, SUC5, SULTR1;2, SUP, SUR1, SURF1, SUS1, SUS3, SUS6, SUT4, SUV2, SUVH1, SUVH5, SUVH7, SUVH9, SUVR4, SVB, SVL3,
SVL4, SWEET12, SWEET13, SWEET4, SWEET8, SWEET9, SWI2, SWN, SYP112, SYP21, SYP23, SYP42, TAF2, TAF4B, TAG1, TAP38, TAPX, TAR2, TAS1A, TASIR-ARF, TBL1, TBL11, TBL27, TBL28, TBL32,
TBL35, TBL36, TBL38, TBL42, TBL43, TBL8, TBP2, TCH4, TCP20, TCP3, TCP4, TCP8, TCP9, TCX2, TEL1, TES, TET14, TET5, TET6, TGA9, TGG1, TH8, THE1, THO1, THY-1,
TIC110, Tic20-V, Tic22-III, Tic32-IVa, TIM17-2, TIM44-2, TIM50, TIM8, TIR1, TKI1, TLP-3, TLP1, TLP3, TLP8, TMK1, TMKL1, TMT1, TMT2, TOC1, TOC132, TOC64-V, TOE2, TOM20-3, TOM22-V, TOM7-2,
TOP6B, TOPP5, TOPP6, TPR12, TPR16, TPR2, TPS13, TPS2, TPS4, TPS5, TPS7, TPST, TRA2, TRB2, TRE1, TRFL5, TRFL6, TRIP-1, TRM11, TRM12, TRM13, TRM14, TRM15, TRM24, TRM26,
TRM27, TRM28, TRM30, TRM31, TRM9, TRN1, TRN2, TRP1, TSA1, TSD2, TT12, TT16, TT7, TT8, TTR1, TUA1, TUA2, TUB5, TUB9, U2.2, U2.4, U3B, UBA1, UBA1A, UBC16,
UBC22, UBC28, UBC29, UBC30, UBC35, UBC6, UBL5, UBP1, UBP16, UBP18, UBP1A, UBP21, UBQ12, UBQ3, UBQ9, UF3GT, UGD1, UGE1, UGE3, UGP1, UGT71B1, UGT71B6, UGT71C2, UGT71C3, UGT72E1,
UGT72E2, UGT73B4, UGT74D1, UGT75B1, UGT76E1, UGT78D3, UGT85A5, UMAMIT15, UMAMIT20, UMAMIT23, UMAMIT41, UMAMIT45, UNE6, UPI, UPL4, UPL5, URH1, UTR2, UTr7, UVR3, VAG2, VAL3, VAMP713, VAP27-2, VDAC1,
VDAC2, VDD, VEL1, VFB1, VHA-A2, VIIIA, VIM2, VLN1, VLN4, VPS22, VPS26B, VPS28-1, VPS34, VPS35C, VPS46.2, VPS60.1, VPS9A, VTE5, WAK4, WAVE2, WAVH1, WAVH2, WHY1, WHY3, WIH1,
WIP1, WIP3, WLIM2b, WNK1, WNK2, WNK5, WOX10, WOX13, WOX14, WOX4, WOX8, WPP3, WRKY17, WRKY18, WRKY2, WRKY20, WRKY21, WRKY23, WRKY25, WRKY28, WRKY32, WRKY39, WRKY4, WRKY41, WRKY49,
WRKY51, WRKY54, WRKY57, WRKY59, WRKY61, WRKY65, WRKY66, WRKY8, WRKY9, XBAT32, XBAT34, XBCP3, XCP1, XCP2, XERICO, XIF, XIK, XIP1, XLG3, XPB2, XPO1A, XTH10, XTH14, XTH28, XTH8,
XYL4, XYP2, YKT61, YSL2, YSL3, YSL5, YSL8, ZAC, ZCF61, ZFP8, ZIF1, ZIFL2, ZIGA4, ZIP1, ZIP7, ZML1, ZPR1, ZPR2

Regulon: AT5G02460 binding targets
Family: C2C2dof
Product: Dof-type zinc finger DNA-binding family protein
GEO sample: GSM1925174
